response to stilbenoid (GO:0035634)
Mus musculus, miEAA, GO Annotations indirect mature

microRNAs (7):
mmu-miR-802-5p, mmu-miR-122-5p, mmu-miR-29a-3p, mmu-miR-342-3p, mmu-miR-339-3p, mmu-miR-201-5p, mmu-miR-377-3p
